# Classical B cell, Kidney

Organism: Homo sapiens
Source: CellMarker 2.0
Tissue: Kidney
Condition: normal

Marker genes (3):
- CD24 (CD24 molecule): experiment (PMID 34032636)
- CD38 (CD38 molecule): experiment (PMID 34032636)
- FCER2 (Fc epsilon receptor II): reported as CD23; experiment (PMID 34032636)

Papers: T-bet+CD27+CD21- B cells poised for plasma cell differentiation during antibody-mediated rejection of kidney transplants. JCI insight 2021 (PMID 34032636)
